Transcription factor: Nr2f1 (nuclear receptor subfamily 2, group F, member 1)
Species: Mus musculus
Database: TransmiR v3, ChIP-seq

Level 1: binding at a predicted promoter (1):
mmu-mir-101c
